Organism: Homo sapiens
Source: CellMarker 2.0
Tissue: Undefined
Condition: Gastrointestinal cancer

Marker genes (1):
- HOPX (HOP homeobox): experiment (PMID 35413272)

Cell type: Memory T helper 1 cell, Undefined, Gastrointestinal cancer
Papers: Transcriptomic profiles of neoantigen-reactive T cells in human gastrointestinal cancers. Cancer cell 2022 (PMID 35413272)
